Gene list: Human papillomavirus type 96 E7
Species: Homo sapiens
Database: Enrichr library Virus-Host PPI P-HIPSTer 2020
Set type: human proteins that interact, or are predicted to interact, with a virus or viral protein
Resource: http://phipster.org/

Genes (36):
EGFR MSN RAD23B PFAS EGR1 GLIS3 ESR1 CSNK2A1 PCBP2 UBC RB1 ITGA4 EZR RBL2 HNRNPK SRC SMAD3 KHSRP PCBP1 ELAVL1 SUMO2 STAT1 SQSTM1 STAT3 VCAM1
ATM GRB2 FN1 VARS1 SUMO1 DPPA5 UBD IGF2BP1 RBL1 SPINK6 BRCA1
